GO term: mitochondrial outer membrane translocase complex
Species: Bos taurus
Database: Gene Ontology annotations
Description: A large complex of the mitochondrial outer membrane that mediates transport of proteins into all mitochondrial compartments.
Identifier: GO:0005742
Synonyms: mitochondrion outer membrane translocase complex
Parent terms: is a outer mitochondrial membrane protein complex
Child terms with annotated genes: SAM complex (4); TOM complex (3)
Aspect: cellular component
Evidence codes: IBA biological aspect of ancestor; IEA electronic annotation; ISS sequence or structural similarity

Genes annotated directly (7):
- A0AAA9TR27: part of, IEA
- TOMM22 (translocase of outer mitochondrial membrane 22): part of, IBA; IEA
- TOMM40L (translocase of outer mitochondrial membrane 40 like): part of, IBA
- TOMM5 (translocase of outer mitochondrial membrane 5): part of, IEA; ISS; IBA
- TOMM6 (translocase of outer mitochondrial membrane 6): part of, IEA
- TOMM40 (translocase of outer mitochondrial membrane 40): part of, IBA; IEA
- A0ABI0NSY0: part of, IEA

Genes annotated directly: part of, IEA; IBA (6):
A0A3Q1MFK5 A0A3Q1N2B6 G1K1D0 TOMM20 TOMM20L TOMM7

Further genes annotated to more specific terms (6):
MTX2 MTX1 SAMM50 TRABD MUL1 MTX3
